# positive regulation of hydrogen peroxide biosynthetic process

Organism: Mus musculus
Source: Gene Ontology annotations
Aspect: biological process
Evidence codes: IEA electronic annotation; ISO sequence orthology; ISS sequence or structural similarity

Any process that increases the rate, frequency or extent of hydrogen peroxide biosynthesis. The chemical reactions and pathways resulting in the formation of hydrogen peroxide (H2O2), a potentially harmful byproduct of aerobic cellular respiration which can cause damage to DNA.

Genes annotated directly (6):
- Duoxa1 (dual oxidase maturation factor 1): involved in, ISS; IEA; ISO
- Duoxa2 (dual oxidase maturation factor 2): involved in, ISS; IEA; ISO
- Mfn2 (mitofusin 2): involved in, ISO
- Nox4 (NADPH oxidase 4): involved in, ISO
- Sod2 (superoxide dismutase 2, mitochondrial): involved in, ISO; IEA
- Zfp13 (zinc finger protein 13): involved in, IEA; ISO

Identifier: GO:0010729
Synonyms: positive regulation of hydrogen peroxide biosynthesis
Parent terms: is a regulation of hydrogen peroxide biosynthetic process; is a positive regulation of reactive oxygen species biosynthetic process
Regulates: positively regulates hydrogen peroxide biosynthetic process
